positive regulation of receptor internalization (GO:0002092)
Rattus norvegicus, miEAA, GO Annotations indirect mature

microRNAs (6):
rno-miR-150-5p rno-miR-203a-3p rno-miR-21-5p rno-miR-29a-3p rno-miR-29b-3p rno-miR-542-3p
